GO term: dense core granule membrane
Species: Drosophila melanogaster
Database: Gene Ontology annotations
Description: The lipid bilayer surrounding a dense core granule.
Identifier: GO:0032127
Synonyms: dense core vesicle membrane
Parent terms: is a secretory granule membrane; part of dense core granule
Aspect: cellular component
Evidence codes: IDA direct assay

Genes annotated directly (1):
- Rab11 (Rab11): located in, IDA PMID:27727275
